# PD243001

Organism: Homo sapiens
Source: Probes & Drugs

Targets (4):
- PIK3CA (phosphatidylinositol-4,5-bisphosphate 3-kinase catalytic subunit alpha): biochemical pActivity 4.23
- PIK3CB (phosphatidylinositol-4,5-bisphosphate 3-kinase catalytic subunit beta): biochemical pActivity 4.77
- PIK3CD (phosphatidylinositol-4,5-bisphosphate 3-kinase catalytic subunit delta): biochemical pActivity 4.39
- PIK3CG (phosphatidylinositol-4,5-bisphosphate 3-kinase catalytic subunit gamma): biochemical pActivity 4.16
